GO term: establishment of RNA localization to telomere
Species: Canis lupus familiaris
Database: Gene Ontology annotations
Description: The directed movement of RNA to a specific location in the telomeric region of a chromosome.
Identifier: GO:0097694
Synonyms: establishment of RNA localisation to telomere
Parent terms: is a establishment of RNA localization
Aspect: biological process
Evidence codes: IEA electronic annotation

Genes annotated directly (2):
- ATR (ATR serine/threonine kinase): involved in, IEA
- ATM (ATM serine/threonine kinase): involved in, IEA
